# NALTRIBEN

Organism: Homo sapiens
Source: Probes & Drugs

Targets (4):
- OPRD1 (opioid receptor delta 1): inverse agonist, antagonist; biochemical pActivity 10.0
- OPRK1 (opioid receptor kappa 1): antagonist; biochemical pActivity 8.4
- OPRM1 (opioid receptor mu 1): antagonist; biochemical pActivity 7.9
- TRPM7 (transient receptor potential cation channel subfamily M member 7): activator
